Organism: Homo sapiens
Source: Harmonizome dataset GO Biological Process Annotations 2015
Set type: biological process

Genes (12):
SNAP29 SNAP23 STX11 STX1A SNAP25 SNAP47 STX1B STX2 SNAPIN STX3 STX4 STX19

Gene list: synaptic vesicle fusion to presynaptic membrane
Fusion of the membrane of a synaptic vesicle with its target presynaptic membrane, thereby releasing its cargo neurotransmitters into the synaptic cleft. (Gene Ontology, GO_0031629)
Link: http://amigo.geneontology.org/amigo/term/GO:0031629
